Set: RMED(WBbt:0005027)
Species: Caenorhabditis elegans
Database: WormEnrichr library Anatomic Associations WormBase 2018
Set type: genes associated with an anatomical structure

Genes (29):
- vav-1 (Protein vav;Protein vav-1)
- madd-4 (Protein madd-4)
- unc-9 (Innexin;Innexin unc-9)
- ntr-2 (Nematocin receptor 2)
- rig-6 (Contactin rig-6)
- avr-15 (Ig-like domain-containing protein;Neurotransmitter-gated ion-channel transmembrane domain-containing protein)
- acr-14 (AcetylCholine Receptor)
- rig-4 (Protein sidekick homolog)
- cwn-2 (Protein Wnt-2)
- glr-5 (GLutamate Receptor family (AMPA))
- cam-1 (Tyrosine-protein kinase receptor cam-1)
- pdf-1 (Pigment dispersing factor homolog pdf-1)
- sox-2 (HMG box domain-containing protein;Transcription factor sox-2)
- ceh-10 (Homeobox protein ceh-10)
- wrk-1 (Ig-like domain-containing protein)
- add-1 (Adducin-related protein 1;Class II aldolase/adducin N-terminal domain-containing protein)
- nhr-67 (Nuclear hormone receptor family member nhr-67)
- unc-46 (Lysosome-associated membrane glycoprotein 5)
- msi-1 (RNA-binding protein Musashi homolog 1)
- unc-25 (Glutamate decarboxylase;Glutamate decarboxylase 1)
- snf-11 (Transporter)
- ceh-17 (Homeobox protein ceh-17)
- magi-1 (Guanylate kinase;Membrane-associated guanylate kinase, WW and PDZ domain-containing protein 2;PDZ domain-containing protein)
- srab-4 (Serpentine Receptor, class AB (Class A-like))
- mod-1 (Serotonin-gated chloride channel mod-1)
- slt-1 (Slit homolog 1 protein)
- pdfr-1 (Calcitonin receptor-like protein 1)
- unc-47 (Vesicular GABA transporter)
- dsh-1 (DiSHevelled related)
